hyphal tip
Candida albicans SC5314, Gene Ontology annotations

The end, or tip, of a fungal hypha, where polarized growth occurs during hyphal elongation.

Identifier: GO:0001411
Parent terms: is a site of polarized growth; is a cell tip
Child terms with annotated genes: spitzenkorper (6); hyphal tip polarisome (3)
Aspect: cellular component
Evidence codes: IDA direct assay; IMP mutant phenotype

Genes annotated directly (34):
- ABG1 (Abg1p): located in, IDA PMID:19175413
- CBK1 (serine/threonine protein kinase): located in, IDA PMID:21593210
- CDC10 (septin): located in, IDA PMID:15189988
- BNR1 (Bnr1p): located in, IDA PMID:15914538
- RAX2 (Rax2p): located in, IDA PMID:23608319
- ACT1 (actin): located in, IDA PMID:3540192
- EXO84 (exocyst subunit): located in, IDA PMID:20693302
- CDC24 (Rho family guanine nucleotide exchange factor): located in, IDA PMID:15755921
- RSR1 (Ras family GTPase): located in, IDA PMID:33051364
- CDC42 (Rho family GTPase): located in, IDA PMID:12477786; IDA PMID:16467473; IDA PMID:23796158
- ARP3 (actin-related protein 3): located in, IDA PMID:15470256
- BUD6 (Bud6p): located in, IDA PMID:15914538
- WAL1 (actin-binding protein): located in, IDA PMID:15075276
- SEC8 (exocyst subunit): located in, IDA PMID:20693302
- CDC11 (septin): located in, IDA PMID:17765684
- SPA2 (Spa2p): located in, IDA PMID:12940995; IDA PMID:15914538; IDA PMID:18974864
- SEC3 (GTP-Rho binding exocyst subunit): located in, IDA PMID:20693302
- BUD5 (Ras family guanine nucleotide exchange factor): located in, IDA PMID:23223038
- BNI1 (formin): located in, IDA PMID:15914538; IDA PMID:16215178
- MYO5 (myosin 5): located in, IDA PMID:12455956; IMP PMID:15470256
- PRA1 (Pra1p): located in, IDA PMID:19850343
- SEC15 (Rab GTPase-binding exocyst subunit): located in, IDA PMID:27225289
- DNF2: located in, IDA PMID:36516161
- SEC6 (SNARE-binding exocyst subunit): located in, IDA PMID:20693302
- EXO70 (GTP-Rho binding exocyst subunit): located in, IDA PMID:20693302
- MOB2 (Mob2p): located in, IDA PMID:21593210
- RHO1 (Rho family GTPase): located in, IDA PMID:23796158
- CDC3 (septin): located in, IDA PMID:16215177
- CFL11 (Cfl11p): located in, IDA PMID:29194441
- BEM3 (Bem3p): located in, IDA PMID:17093060
- BUD2 (Bud2p): located in, IDA PMID:23223038
- KAR9 (Kar9p): located in, IDA PMID:15914538
- DRS2: located in, IDA PMID:36516161
- CRL1 (Rho family GTPase): located in, IDA PMID:17351079

Further genes annotated to more specific terms (4):
YPT31, MLC1, SEC4, SEC2
